intramolecular transferase activity, phosphotransferases
Homo sapiens, Harmonizome dataset GO Molecular Function Annotations 2015

Catalysis of the transfer of a phosphate group from one position to another within a single molecule. (Gene Ontology, GO_0016868)

Link: http://amigo.geneontology.org/amigo/term/GO:0016868
Set type: molecular function

Genes (11):
- BPGM (bisphosphoglycerate mutase)
- PGAM1 (phosphoglycerate mutase 1)
- PGAM2 (phosphoglycerate mutase 2)
- PGAM4 (phosphoglycerate mutase family member 4)
- PGM1 (phosphoglucomutase 1)
- PGM2 (phosphoglucomutase 2)
- PGM2L1 (phosphoglucomutase 2 like 1)
- PGM3 (phosphoglucomutase 3)
- PGM5 (phosphoglucomutase 5)
- PMM1 (phosphomannomutase 1)
- PMM2 (phosphomannomutase 2)
